# negative regulation of transmembrane transport (GO:0034763)

Organism: Mus musculus
Source: miEAA, GO Annotations indirect mature

microRNAs (3):
mmu-miR-301b-3p, mmu-miR-743a-3p, mmu-miR-743b-3p
